decreased protein localization to medial cortex during vegetative growth
Schizosaccharomyces pombe, PomBase single-locus phenotype annotations

A cell phenotype in which the localization of a protein to the medial cortex is decreased in the vegetative growth phase of the life cycle.

Identifier: FYPO:0002557
Synonyms: decreased protein localisation to medial cortex during vegetative growth; decreased protein localization to medial ring during vegetative growth; reduced protein localization to medial cortex during vegetative growth
Parent terms: is a abnormal protein localization to medial cortex during vegetative growth
Child terms with annotated genes: decreased protein localization to medial cortex, with protein distributed in cell cortex, during vegetative growth (6)

Genes whose perturbation gives this phenotype (11):
- bgs1 (primary septum and spore wall linear 1,3-beta-glucan synthase catalytic subunit Bgs1): cps1-191 (unknown, Not assayed or wild type, microscopy) PMID:12791993
- mid1 (anillin-related medial ring protein Mid1): mid1-delta400-450 (partial_amino_acid_deletion, Not assayed or wild type, microscopy) PMID:19427212; mid1-delta300-350 (partial_amino_acid_deletion, Not assayed or wild type, microscopy) PMID:19427212; mid1delta (deletion, microscopy) PMID:23349808
- nak1 (PAK-like kinase Nak1): nak1-125 (amino_acid_mutation, Not assayed or wild type, microscopy) PMID:16096637
- mor2 (morphogenesis protein Mor2): mor2-786 (nucleotide_mutation, Not assayed or wild type, microscopy) PMID:16096637
- gef3 (RhoGEF for Cdc42/Rho3/Rho4 (Gef3)): gef3(1-69) (partial_amino_acid_deletion, Not assayed or wild type, microscopy) PMID:25411334; gef3(1-270) (partial_amino_acid_deletion, Not assayed or wild type, microscopy) PMID:25411334; gef3deltaDH (partial_amino_acid_deletion, Not assayed or wild type, microscopy) PMID:25411334; 1 more
- ypt3 (Rab11 family GTPase Ypt3): ypt3-ki8 (amino_acid_mutation, Not assayed or wild type, microscopy) PMID:27630265
- pom1 (DYRK family cell polarity protein kinase Pom1): pom1delta (deletion, microscopy) PMID:24982431
- pmo25 (mo25 family protein Pmo25): pmo25-35 (amino_acid_mutation, Not assayed or wild type, microscopy) PMID:16096637
- orb6 (serine/threonine protein kinase Orb6): orb6-25 (unknown, Not assayed or wild type, microscopy) PMID:16096637
- spn3 (mitotic septin Spn3): spn3delta (deletion, microscopy) PMID:25411334
- cdr2 (serine/threonine protein kinase Cdr2): cdr2delta (deletion, microscopy) PMID:19427212

Further genes annotated to more specific terms (4):
- plo1 (Polo kinase Plo1)
- tea4 (tip elongation aberrant protein Tea4)
- scd1 (RhoGEF Scd1)
- tea1 (cell end marker Tea1)
